RPS6KA3
Homo sapiens, Harmonizome dataset PhosphoSitePlus Substrates of Kinases

ribosomal protein S6 kinase, 90kDa, polypeptide 3. This gene encodes a member of the RSK (ribosomal S6 kinase) family of serine/threonine kinases. This kinase contains 2 non-identical kinase catalytic domains and phosphorylates various substrates, including members of the mitogen-activated kinase (MAPK) signalling pathway. The activity of this protein has been implicated in controlling cell growth and differentiation. Mutations in this gene have been associated with Coffin-Lowry syndrome (CLS). [provided by RefSeq, Jul 2008] (NCBI Entrez Gene Database, 6197)

Link: http://www.ncbi.nlm.nih.gov/gene/6197
Set type: kinase
Association: substrate-kinase associations from low-throughput or high-throughput phosphoproteomics data
Measurement: association by data aggregation

Genes (34):
H3C1, HMGN1, SLC9A3, DAPK1, H2BC3, RRN3, KCNK3, GSK3B, ESR1, BAD, ATF4, NFKBIA, CDKN1B, H3-3B, CASP8, CIC, RPS6, WWC1, PPP1R3A, NR4A1, RPS6KA3, GSK3A, STAT3, EIF2S1, NFATC4,
RANBP3, TINF2, MAP3K5, FGFR1, CREB1, FOS, YBX1, TH, EIF2AK2
